# CLK1-IN-1

Organism: Homo sapiens
Source: Probes & Drugs

Targets (8):
- DYRK1A (dual specificity tyrosine phosphorylation regulated kinase 1A): cellular pActivity 6.86
- CLK2 (CDC like kinase 2): biochemical pActivity 7.51; cellular pActivity 7.51
- DYRK1B (dual specificity tyrosine phosphorylation regulated kinase 1B): biochemical pActivity 6.16
- CLK4 (CDC like kinase 4): cellular pActivity 8.1
- GSK3B (glycogen synthase kinase 3 beta): cellular pActivity 5.8
- CLK1 (CDC like kinase 1): biochemical pActivity 8.7; cellular pActivity 8.7
- CDK9 (cyclin dependent kinase 9): cellular pActivity 5.84
- CLK3 (CDC like kinase 3): biochemical pActivity 6.68
